Set: Cardiomyocyte Progenitor cell:Myocardium
Species: Homo sapiens
Database: Enrichr library CellMarker Augmented 2021
Set type: marker genes of a cell type
Resource: http://biocc.hrbmu.edu.cn/CellMarker/

Genes (100):
A2M, ABCA8, ACKR1, ACVRL1, ADCY4, ADGRF5, ADGRL4, ADH1B, ANGPT2, APLNR, AQP1, ARHGEF15, ASPN, BCL6B, BGN, C1QA, C1QB, C1QC, C1QTNF5, C7, CALCRL, CCL14, CCL21, CD34, CD93,
CDH5, CLDN5, CLEC14A, CLEC3B, COL15A1, COX4I2, COX7A1, CPA3, CYYR1, DCN, DPT, ECSCR, ELN, EMCN, ERG, ESAM, FABP4, FAM107A, FGD5, FHL5, FLT1, FMO2, FMOD, GALNT15, GGT5,
GJA4, GPIHBP1, GPR4, GSTM5, HPGDS, ITGA8, ITGA9, ITIH5, KDR, LCN6, LDB2, LRRC32, LYVE1, MEOX2, MGP, MMRN1, MMRN2, MRC1, MYCT1, MYH11, NOTCH4, PCDH12, PECAM1, PLVAP, PODN,
PRELP, PREX2, PTPRB, RAMP2, RAMP3, REM1, RGS5, RHOJ, RNASE1, ROBO4, SELE, SHE, SHROOM4, SOX17, SPARCL1, STAB1, SYNPO2, TDRD10, TEK, TIE1, TPSAB1, TPSB2, VSTM4, VWF, ZNF662
